Organism: Homo sapiens
Source: miEAA, NPInter mature

microRNAs (1):
- hsa-miR-106a-3p

microRNA set: AC073046.25
